GO term: mitotic actomyosin contractile ring, intermediate layer
Species: Schizosaccharomyces pombe
Database: Gene Ontology annotations
Description: The region of the mitotic actomyosin ring in between the proximal layer and the actin filament layer. This region contains the accessory protein network, some actin filaments and connections between the proximal layer and the actin filament layer.
Identifier: GO:0120105
Synonyms: actomyosin contractile ring, intermediate layer
Parent terms: is a cellular anatomical structure; part of mitotic actomyosin contractile ring
Aspect: cellular component
Evidence codes: IBA biological aspect of ancestor; IDA direct assay

Genes annotated directly (17):
- rgf3 (RhoGEF for Rho1, Rgf3): is active in, IDA PMID:28914606
- cyk3 (cytokinesis protein Cyk3): is active in, IDA PMID:28914606
- ppb1 (calcium-dependent serine/threonine protein phosphatase calcineurin catalytic subunit Ppb1): is active in, IDA PMID:28914606
- spa2 (GTPase-activating protein): is active in, IDA PMID:28914606; IBA
- rga2 (putative Rho-type GTPase-activating protein Rga2): is active in, IDA PMID:28914606
- fic1 (contractile ring-membrane anchor Fic1): is active in, IDA PMID:28914606
- pxl1 (paxillin-like protein Pxl1): is active in, IDA PMID:28914606
- pck1 (protein kinase C (PKC)-like Pck1): is active in, IDA PMID:28914606
- shk1 (PAK-like kinase Shk1): is active in, IDA PMID:28914606
- nod1 (protein Nod1): is active in, IDA PMID:28914606
- blt1 (ubiquitin domain-like protein Blt1): is active in, IDA PMID:28914606
- act1 (actin): is active in, IDA PMID:28914606
- clp1 (Cdc14 family protein phosphatase Clp1): is active in, IDA PMID:28914606
- sid2 (serine/threonine protein kinase (NDR family) Sid2): is active in, IDA PMID:28914606
- myo2 (myosin II heavy chain myo2): is active in, IDA PMID:28914606
- gef2 (RhoGEF Gef2): is active in, IDA PMID:28914606
- pom1 (DYRK family cell polarity protein kinase Pom1): is active in, IDA PMID:28914606
